CPSF1 (Homo sapiens): relations recorded in curated interaction databases

CPSF1 interacts with ACTC1 (BioGRID) [PMID 30890647]; AMOTL1 (HPRD) [PMID 16055720]; ANLN (BioGRID) [PMID 29395067, 31586073]; AR (BioGRID) [PMID 35785414]; ARHGAP11A (IntAct/BioGRID) [PMID 32203420]; ARHGAP19 (IntAct/BioGRID) [PMID 32203420]; ARHGAP29 (IntAct/BioGRID) [PMID 32203420]; ARID1A (HPRD) [PMID 16055720]; ARID1B (BioGRID) [PMID 29395067]; ASH2L (DIP) [PMID 19136632]; ATF1 (BioGRID) [PMID 33469008, 35271311]; BEND3 (BioGRID) [PMID 29395067]; BIRC3 (BioGRID) [PMID 30948266]; BMI1 (IntAct) [PMID 34316702]; BRD4 (BioGRID) [PMID 32416067]; C8orf82 (BioGRID) [PMID 32877691]; CAD (HPRD) [PMID 16055720]; CASP8 (IntAct) [PMID 34591642]; CBLL1 (BioGRID) [PMID 29395067]; CCNF (BioGRID) [PMID 36114006]; CCNT1 (IntAct/BioGRID) [PMID 24981860]; CDC34 (BioGRID) [PMID 29564676]; CDC73 (IntAct/DIP/BioGRID) [PMID 19136632]; CDK9 (BioGRID) [PMID 24981860]; CEP135 (IntAct) [PMID 35709258].
CPSF1 interacts with CEP170P1 (IntAct/BioGRID) [PMID 26496610]; CFDP1 (HPRD) [PMID 16055720]; CHD3 (BioGRID) [PMID 26344197]; CHTF18 (HPRD) [PMID 16055720]; CILK1 (IntAct/BioGRID) [PMID 23602568]; CIT (BioGRID) [PMID 31586073]; CLEC16A (BioGRID) [PMID 36538041]; CLK2 (IntAct/BioGRID) [PMID 23602568]; COPS2 (BioGRID) [PMID 18173839]; COPS5 (BioGRID) [PMID 18173839]; COPS6 (IntAct/BioGRID) [PMID 21145461]; CPEB1 (IntAct/BioGRID) [PMID 35140242]; CPSF2 (IntAct/DIP/BioGRID/HPRD) [PMID 10669729, 19136632, 22939629, 24981860, 26344197, 29395067 and 3 more]; CPSF3 (IntAct/DIP/BioGRID/HPRD) [PMID 10669729, 19136632, 22939629, 24981860, 26344197, 26496610 and 3 more]; CPSF4 (IntAct/DIP/BioGRID) [PMID 19136632, 24981860, 26344197, 28514442, 29358758, 29395067 and 4 more]; CPSF6 (BioGRID/HPRD) [PMID 16055720, 29395067, 35271311]; CPSF7 (BioGRID) [PMID 29395067]; CSAG2 (IntAct) [PMID 32761762]; CSAG3 (IntAct) [PMID 32761762]; CSNK1A1 (BioGRID) [PMID 35831314]; CSTF1 (BioGRID/HPRD) [PMID 10669729, 35831314]; CSTF2 (IntAct/DIP/BioGRID/HPRD) [PMID 10669729, 19136632, 26344197]; CSTF2T (BioGRID) [PMID 7590244]; CSTF3 (IntAct/DIP/BioGRID/HPRD) [PMID 7590244, 10669729, 19136632, 29395067]; CTNNB1 (HPRD) [PMID 17289029].
CPSF1 interacts with CTR9 (DIP) [PMID 19136632]; CUL3 (IntAct/BioGRID) [PMID 21145461]; CUL7 (BioGRID) [PMID 24711643]; CUX1 (BioGRID) [PMID 29395067]; DACH1 (BioGRID) [PMID 29395067]; DDIT4L (IntAct) [PMID 32296183]; DDX3X (HPRD) [PMID 16055720]; DDX41 (IntAct) [PMID 25920683]; DDX42 (BioGRID) [PMID 24981860]; DHX30 (HPRD) [PMID 16055720]; DIAPH1 (HPRD) [PMID 16055720]; DNAJB4 (HPRD) [PMID 17289029]; DOT1L (BioGRID) [PMID 35850772]; DYRK2 (IntAct/BioGRID) [PMID 32707033]; EED (BioGRID) [PMID 24457600]; ELAVL1 (BioGRID) [PMID 33469008]; EP300 (BioGRID) [PMID 33742100]; EPRS1 (HPRD) [PMID 16055720]; ESR2 (BioGRID) [PMID 29509190]; EZH2 (BioGRID) [PMID 24457600]; FAM76B (BioGRID) [PMID 24981860]; FANCD2 (BioGRID) [PMID 31180492]; FBXO32 (BioGRID) [PMID 33462405]; FIP1L1 (IntAct/DIP/BioGRID) [PMID 14749727, 19136632, 22939629, 24981860, 26344197, 26496610 and 5 more]; FKBP5 (BioGRID) [PMID 35271311].
CPSF1 interacts with FUS (BioGRID) [PMID 33469008, 35271311]; FZR1 (BioGRID) [PMID 33306668]; GABARAP (IntAct) [PMID 20562859]; GLIS2 (IntAct/BioGRID/HPRD) [PMID 17289029]; GPATCH8 (BioGRID) [PMID 29395067]; GPS1 (BioGRID) [PMID 18173839]; GPSM2 (HPRD) [PMID 17289029]; GSE1 (BioGRID) [PMID 29395067]; GTF3C3 (BioGRID) [PMID 22939629]; H4C1 (BioGRID) [PMID 30804502]; H4C11 (BioGRID) [PMID 30804502]; H4C12 (BioGRID) [PMID 30804502]; H4C13 (BioGRID) [PMID 30804502]; H4C14 (BioGRID) [PMID 30804502]; H4C15 (BioGRID) [PMID 30804502]; H4C16 (BioGRID) [PMID 30804502]; H4C2 (BioGRID) [PMID 30804502]; H4C3 (BioGRID) [PMID 30804502]; H4C4 (BioGRID) [PMID 30804502]; H4C5 (BioGRID) [PMID 30804502]; H4C6 (BioGRID) [PMID 30804502]; H4C8 (BioGRID) [PMID 30804502]; H4C9 (BioGRID) [PMID 30804502]; HDAC6 (IntAct/BioGRID) [PMID 23752268]; HDLBP (BioGRID) [PMID 36244648].
CPSF1 interacts with HIF1A (BioGRID) [PMID 27320910]; HMOX1 (BioGRID) [PMID 21102410]; HNRNPA3 (BioGRID) [PMID 33469008]; HNRNPK (HPRD) [PMID 16055720]; HNRNPL (HPRD) [PMID 16055720]; HNRNPU (HPRD) [PMID 16055720]; HNRNPUL1 (BioGRID) [PMID 33469008]; HSCB (IntAct/BioGRID) [PMID 28380382]; HSPA8 (BioGRID) [PMID 27684187]; IKZF1 (BioGRID) [PMID 35583604]; IKZF3 (BioGRID) [PMID 35583604]; IL7R (BioGRID) [PMID 23151878]; ILF2 (BioGRID) [PMID 33469008]; INCA1 (IntAct/BioGRID) [PMID 32296183]; KCMF1 (BioGRID) [PMID 29511261]; KIF14 (BioGRID) [PMID 31586073]; KIF20A (BioGRID) [PMID 31586073]; KIF21B (IntAct/BioGRID) [PMID 26496610]; KIF23 (BioGRID) [PMID 31586073]; KMT2C (DIP) [PMID 19136632]; LATS1 (BioGRID) [PMID 35941108]; LEO1 (DIP) [PMID 19136632]; LGR4 (BioGRID) [PMID 24639526]; LIN28A (IntAct) [PMID 34816099]; MALAT1 (BioGRID) [PMID 28973437].
CPSF1 interacts with MAX (BIND) [PMID 12808131]; MCM2 (HPRD) [PMID 12392551]; MED27 (BioGRID) [PMID 29395067]; MED8 (BioGRID) [PMID 22939629]; MEN1 (BioGRID) [PMID 35850772]; MIR1-2 (BioGRID) [PMID 28431233]; MIR106B (BioGRID) [PMID 28431233]; MIR107 (BioGRID) [PMID 28431233]; MIR122 (BioGRID) [PMID 28431233]; MIR128-2 (BioGRID) [PMID 28431233]; MIR138-1 (BioGRID) [PMID 28431233]; MIR138-2 (BioGRID) [PMID 28431233]; MIR143 (BioGRID) [PMID 28431233]; MIR155 (BioGRID) [PMID 28431233]; MIR15A (BioGRID) [PMID 28431233]; MIR15B (BioGRID) [PMID 28431233]; MIR16-2 (BioGRID) [PMID 28431233]; MIR18A (BioGRID) [PMID 28431233]; MIR18B (BioGRID) [PMID 28431233]; MIR199A1 (BioGRID) [PMID 28431233]; MIR199A2 (BioGRID) [PMID 28431233]; MIR19A (BioGRID) [PMID 28431233]; MIR19B1 (BioGRID) [PMID 28431233]; MIR19B2 (BioGRID) [PMID 28431233]; MIR200C (BioGRID) [PMID 28431233].
CPSF1 interacts with MIR205 (BioGRID) [PMID 28431233]; MIR206 (BioGRID) [PMID 28431233]; MIR20B (BioGRID) [PMID 28431233]; MIR21 (BioGRID) [PMID 28431233]; MIR214 (BioGRID) [PMID 28431233]; MIR221 (BioGRID) [PMID 28431233]; MIR29A (BioGRID) [PMID 28431233]; MIR31 (BioGRID) [PMID 28431233]; MIR34A (BioGRID) [PMID 28431233]; MIR34B (BioGRID) [PMID 28431233]; MIR92A1 (BioGRID) [PMID 28431233]; MIR92A2 (BioGRID) [PMID 28431233]; MIR98 (BioGRID) [PMID 28431233]; MIRLET7A3 (BioGRID) [PMID 28431233]; MIRLET7B (BioGRID) [PMID 28431233]; MIRLET7C (BioGRID) [PMID 28431233]; MIRLET7E (BioGRID) [PMID 28431233]; MIRLET7F2 (BioGRID) [PMID 28431233]; MIRLET7G (BioGRID) [PMID 28431233]; MIRLET7I (BioGRID) [PMID 28431233]; MOV10 (BioGRID) [PMID 22658674]; MYBL2 (BioGRID) [PMID 29395067]; MYC (BIND/IntAct/BioGRID) [PMID 12808131, 17353931, 29467282, 35013218]; MYCN (BioGRID) [PMID 35013218]; MYO6 (IntAct/BioGRID) [PMID 29467281].
CPSF1 interacts with MYZAP (HPRD) [PMID 16055720]; NBEAL2 (IntAct) [PMID 29187380]; NCBP3 (IntAct) [PMID 32960270]; NCOA2 (BioGRID) [PMID 29395067]; NCOR1 (BioGRID) [PMID 29395067]; NEDD4 (BioGRID/HPRD) [PMID 16055720]; NEK4 (IntAct/BioGRID) [PMID 25798074]; NLE1 (BioGRID) [PMID 37689310]; NOP14 (BioGRID) [PMID 29395067]; NPM1 (IntAct/BioGRID) [PMID 21822216]; NSRP1 (BioGRID) [PMID 24981860]; NTRK1 (BioGRID) [PMID 25921289]; NUDC (BioGRID) [PMID 29395067]; NUDCD1 (IntAct) [PMID 29021621]; NUDT21 (HPRD) [PMID 16055720]; NUPR1 (BioGRID) [PMID 32780723]; NXF1 (BioGRID) [PMID 22658674]; OBSL1 (BioGRID) [PMID 24711643]; PAF1 (DIP) [PMID 19136632]; PAPOLA (IntAct/BioGRID) [PMID 7590244, 21102410]; PCBP2 (IntAct) [PMID 21623344]; PCF11 (BioGRID) [PMID 29395067]; PIK3R2 (IntAct) [PMID 28169297]; PIP5K1A (BioGRID) [PMID 35831314]; PLEKHA4 (BioGRID) [PMID 31091453].
CPSF1 interacts with POLR2A (BioGRID/HPRD) [PMID 9002523, 9311784, 16055720]; POLR2B (HPRD) [PMID 16055720]; POLR2C (HPRD) [PMID 16055720]; POLR2E (HPRD) [PMID 16055720]; POLR2M (HPRD) [PMID 16055720]; POLR3A (HPRD) [PMID 16055720]; PPIL4 (BioGRID) [PMID 24981860]; PPP1CB (BioGRID) [PMID 26344197]; PPP1R10 (BioGRID) [PMID 24981860]; PRKN (BioGRID) [PMID 35256949]; PRMT1 (BioGRID) [PMID 34728620]; PRP4K (BioGRID) [PMID 24981860]; PRPF3 (BioGRID) [PMID 29395067]; PRPF4 (BioGRID) [PMID 29395067]; PRPF40A (BioGRID) [PMID 24981860]; PRPF8 (HPRD) [PMID 16055720]; PRRC2A (BIND/IntAct/BioGRID/HPRD) [PMID 14667819]; QSER1 (BioGRID) [PMID 29395067]; RAD18 (BioGRID) [PMID 31076518]; RAF1 (BioGRID) [PMID 36244648]; RANGAP1 (BioGRID) [PMID 26344197]; RAPGEF2 (HPRD) [PMID 16055720]; RARA (BioGRID) [PMID 21822216]; RBBP5 (DIP) [PMID 19136632]; RBBP6 (BioGRID) [PMID 25319826, 29395067].
CPSF1 interacts with RBFOX2 (HPRD) [PMID 17289029]; RBM14 (BioGRID) [PMID 33469008, 35271311]; RBM25 (BioGRID) [PMID 24981860]; REL (IntAct/BioGRID) [PMID 25416956]; RNF123 (BioGRID) [PMID 29676528]; RNF20 (BioGRID) [PMID 29395067]; RNPC3 (BioGRID) [PMID 22939629]; RPA1 (BioGRID) [PMID 24332808]; RPA2 (BioGRID) [PMID 24332808]; RPA3 (BioGRID) [PMID 24332808]; RPAP2 (HPRD) [PMID 16055720]; RPAP3 (HPRD) [PMID 16055720]; RPP38 (IntAct/BioGRID) [PMID 30021884]; RPS3A (HPRD) [PMID 16055720]; SALL1 (BioGRID) [PMID 29395067]; SIAH1 (BioGRID) [PMID 35402071]; SIRT7 (BioGRID) [PMID 22586326]; SLFN11 (BioGRID) [PMID 33863777]; SMARCAD1 (BioGRID) [PMID 21549307]; SMARCC1 (HPRD) [PMID 16055720]; SNRNP70 (BioGRID) [PMID 29802200]; SNRPA (BioGRID) [PMID 35271311]; SNRPB (BioGRID) [PMID 35271311]; SNRPC (BioGRID) [PMID 35271311]; SNW1 (IntAct/BioGRID) [PMID 20467437].
CPSF1 interacts with SP7 (IntAct/BioGRID) [PMID 35140242]; SRSF7 (HPRD) [PMID 16055720]; SSRP1 (BioGRID) [PMID 35271311]; SSU72 (IntAct/BioGRID) [PMID 27880917]; STAU1 (BioGRID) [PMID 23125841, 30948266]; SYMPK (IntAct/DIP/BioGRID/HPRD) [PMID 10669729, 19136632, 24981860, 26344197, 26496610, 29395067 and 2 more]; TAF11 (HPRD) [PMID 9311784]; TAF12 (BioGRID/HPRD) [PMID 9311784]; TAF13 (HPRD) [PMID 9311784]; TAF15 (BioGRID) [PMID 33469008]; TAF5 (BioGRID/HPRD) [PMID 9311784]; TAF7 (BioGRID/HPRD) [PMID 9311784]; TARDBP (BioGRID) [PMID 20020773]; TBP (BioGRID) [PMID 9311784]; TCF20 (BioGRID) [PMID 29395067]; TGOLN2 (BioGRID) [PMID 35696571]; THRAP3 (HPRD) [PMID 16055720]; TIPARP (BioGRID) [PMID 35439318]; TNIP2 (BioGRID) [PMID 27609421]; TOP1 (BioGRID) [PMID 35271311]; TOP3B (BioGRID) [PMID 35748872]; TRA2B (BioGRID) [PMID 29395067]; TRIM50 (BioGRID) [PMID 28431233]; TRIM67 (BioGRID) [PMID 36215168]; TRIP12 (BioGRID) [PMID 29395067].
CPSF1 interacts with TSHZ3 (BioGRID) [PMID 29395067]; TUT1 (IntAct/BioGRID) [PMID 21102410]; U2AF2 (HPRD) [PMID 17289029]; UBR5 (BioGRID) [PMID 29395067]; UFL1 (BioGRID) [PMID 32807901]; URI1 (HPRD) [PMID 16055720]; VIRMA (BioGRID) [PMID 29395067]; WBP2 (HPRD) [PMID 16055720]; WBP4 (BioGRID) [PMID 29395067]; WDR33 (IntAct/BioGRID) [PMID 22939629, 24981860, 26344197, 29274231, 29358758, 29395067 and 2 more]; WNK1 (HPRD) [PMID 17289029]; WRN (BioGRID) [PMID 29395067]; WRNIP1 (BioGRID) [PMID 29395067]; WWOX (IntAct/BioGRID) [PMID 16055720, 24550385]; WWP2 (BioGRID) [PMID 31048545]; XAB2 (HPRD) [PMID 17289029]; YBX1 (HPRD) [PMID 16055720]; YEATS2 (BioGRID) [PMID 29395067]; YY1 (BioGRID) [PMID 24981860]; ZBTB10 (BioGRID) [PMID 29395067]; ZBTB21 (BioGRID) [PMID 29395067]; ZC3H14 (BioGRID) [PMID 29395067]; ZC3H18 (BioGRID) [PMID 29298432, 29395067]; ZNF148 (BioGRID) [PMID 29395067]; ZNF362 (BioGRID) [PMID 29395067].
CPSF1 interacts with ZRANB1 (BioGRID) [PMID 35944360].
CPSF1 is affected by zinc(2+) (IntAct) [PMID 14681455, 29208711, 29358758, 33122294, 35177536].
CPSF1 is in a complex with CPSF2 (IntAct/CORUM) [PMID 10669729, 14681455, 14749727, 29208711, 29358758, 33122294 and 1 more]; CPSF3 (IntAct/CORUM) [PMID 10669729, 14681455, 14749727, 29208711, 29358758, 33122294 and 1 more]; CPSF4 (IntAct/CORUM) [PMID 14681455, 14749727, 29208711, 29358758, 33122294, 35177536]; CSTF1 (CORUM) [PMID 10669729]; CSTF2 (CORUM) [PMID 10669729]; CSTF3 (CORUM) [PMID 10669729]; FIP1L1 (IntAct/CORUM) [PMID 14681455, 14749727, 29208711, 29358758, 33122294, 35177536]; SYMPK (IntAct/CORUM) [PMID 10669729, 14681455, 29208711, 29358758, 33122294, 35177536]; WDR33 (IntAct) [PMID 14681455, 29208711, 29358758, 33122294, 35177536].